sphingosine-1-phosphate phosphatase activity
Candida albicans SC5314, Gene Ontology annotations

Catalysis of the reaction: sphingosine 1-phosphate + H2O = sphingosine + phosphate.

Identifier: GO:0042392
Synonyms: sphingosine-1-phosphate phosphohydrolase activity; SPP phosphatase activity; SPPase activity
Parent terms: is a lipid phosphatase activity
Aspect: molecular function
Evidence codes: IBA biological aspect of ancestor

Genes annotated directly (2):
- CAALFM_C101400CA (sphinganine kinase): enables, IBA
- CWH8 (Cwh8p): enables, IBA
